Relations of Homo sapiens CDC14C in curated interaction databases, through Pathway Commons

CDC14C interacts with PRDM9 (IntAct/BioGRID) [PMID 24981860].